# positive regulation of mitochondrial translational initiation

Organism: Schizosaccharomyces pombe
Source: Gene Ontology annotations
Aspect: biological process
Evidence codes: ISO sequence orthology

Any process that activates or increases the frequency, rate or extent of the process preceding formation of the peptide bond between the first two amino acids of a protein in a mitochondrion.

Genes annotated directly (1):
- ppr4 (translation regulator Ppr4): involved in, ISO

Identifier: GO:0070134
Synonyms: positive regulation of mitochondrial translation initiation
Parent terms: is a positive regulation of translational initiation; is a positive regulation of mitochondrial translation; is a regulation of mitochondrial translational initiation
Regulates: positively regulates mitochondrial translational initiation
